microRNA set: GO0043292 contractile fiber
Species: Homo sapiens
Database: miEAA, miRWalk GO mature

microRNAs (14):
hsa-miR-26b-5p hsa-miR-23b-3p hsa-miR-335-5p hsa-miR-96-5p hsa-miR-342-3p hsa-miR-93-3p hsa-miR-30a-5p hsa-miR-30c-5p hsa-miR-10a-5p hsa-miR-192-5p hsa-miR-206 hsa-miR-215-5p hsa-miR-1-3p hsa-miR-196b-5p
